# Cebpd (CCAAT/enhancer binding protein delta) (part 2 of 2)

Organism: Mus musculus
Source: TFLink, small- and large-scale evidence

Targets, continued:
Mmgt1, Mmp12, Mmp13, Mmp19, Mmp1b, Mmp27, Mmp7, Mmp8, Mms19, Mmut, Mnat1, Mndal, Mnt, Mob3a, Mob4, Mobp, Mocos, Mocs1, Mocs2, Mocs3, Mogat2, Mogs, Mon1a, Mon1b, Morf4l2,
Morn2, Mov10, Mpc2, Mpeg1, Mphosph10, Mplkip, Mpp7, Mprip, Mpv17l2, Mpzl1, Mr1, Mrc1, Mrfap1, Mrgbp, Mri1, Mroh1, Mrpl1, Mrpl10, Mrpl11, Mrpl12, Mrpl13, Mrpl16, Mrpl18, Mrpl20, Mrpl21,
Mrpl24, Mrpl28, Mrpl30, Mrpl33, Mrpl43, Mrpl44, Mrpl45, Mrpl48, Mrpl49, Mrpl51, Mrpl52, Mrpl54, Mrpl55, Mrpl9, Mrps10, Mrps12, Mrps21, Mrps22, Mrps28, Mrps30, Mrps31, Mrps6, Mrtfa, Ms4a19, Ms4a20,
Ms4a4d, Ms4a6b, Ms4a6c, Ms4a7, Msh3, Msh5, Msh6, Msl1, Msl2, Msmo1, Msr1, Mt2, Mt4, Mta2, Mtap, Mtarc1, Mtarc2, Mtbp, Mtch1, Mterf3, Mtf2, Mtg1, Mthfd1l, Mthfd2, Mthfd2l,
Mthfr, Mthfsl, Mtmr14, Mtmr3, Mtmr6, Mtmr9, Mtnd1, Mtpn, Mtr, Mtres1, Mtrf1l, Mtss2, Mttp, Mtus1, Muc20, Mvp, Mx1, Mx2, Mxd1, Mxd4, Myadm, Myadml2, Myc, Mycbp2, Mycn,
Myd88, Myg1, Myh10, Myl12a, Myl6, Mylip, Mynn, Myo18a, Myo1c, Myo9a, Mzf1, Mzt2, N4bp2l1, N4bp2l2, Naa25, Naa35, Naa38, Naa50, Naa60, Naaa, Nab1, Nab2, Nabp1, Nadk, Nadk2,
Nadsyn1, Naga, Nagpa, Naip2, Nap1l1, Nap1l2, Napepld, Napg, Nars1, Nasp, Nat10, Nat9, Natd1, Nav3, Naxd, Nbr1, Ncald, Ncapd2, Ncapg2, Ncaph2, Ncbp2, Ncbp2as2, Ncdn, Nceh1, Ncf1,
Ncf2, Ncf4, Nck1, Nckap1l, Nckap5, Nckap5l, Ncoa4, Ncoa7, Ncor2, Nde1, Ndel1, Ndor1, Ndrg1, Ndufa12, Ndufab1, Ndufaf1, Ndufaf3, Ndufaf4, Ndufaf7, Ndufb5, Ndufb6, Ndufb7, Ndufc2, Ndufs1, Ndufs3,
Ndufs5, Ndufs6, Ndufs7, Ndufv2, Nedd4, Nedd8, Nedd9, Neil1, Nek1, Nek10, Nek11, Nek6, Nek9, Nelfa, Nelfb, Nemp1, Nemp2, Neu1, Neurl3, Neurl4, Nf1, Nf2, Nfam1, Nfatc3, Nfe2l1,
Nfe2l2, Nfia, Nfib, Nfic, Nfil3, Nfkb1, Nfkbia, Nfkbib, Nfkbie, Nfkbil1, Nfkbiz, Nfx1, Nfxl1, Ngdn, Nhej1, Nherf1, Nhlrc1, Nhlrc3, Nhp2, Nhsl2, Niban2, Niban3, Nifk, Ninj1, Ninj2,
Nipbl, Nisch, Nkapl, Nktr, Nlgn2, Nlrc4, Nlrp1a, Nlrp1b, Nlrp3, Nmbr, Nmd3, Nme1, Nme7, Nme8, Nmnat2, Nmt1, Nnat, Nnmt, Nnt, Noct, Nod1, Nod2, Nol12, Nol8, Nono,
Nop16, Nop56, Nop58, Nos2, Nosip, Noxo1, Npc1, Npm1, Npr1, Nprl3, Nptn, Nqo2, Nr1d1, Nr1d2, Nr1h3, Nr2c1, Nr2c2, Nr3c2, Nr4a1, Nr4a2, Nrarp, Nras, Nrbf2, Nrbp1, Nrdc,
Nrep, Nrf1, Nrg4, Nrp1, Nsa2, Nsfl1c, Nsmaf, Nsun2, Nsun4, Nsun5, Nt5c2, Nt5c3, Nt5dc3, Nt5m, Nthl1, Ntrk1, Nub1, Nubp2, Nudt13, Nudt18, Nudt21, Nudt6, Nudt9, Nuf2, Nufip1,
Numb, Numbl, Nup133, Nup155, Nup214, Nup35, Nup42, Nup54, Nup93, Nupr1, Nusap1, Nutf2, Nvl, Nxf1, Nxpe3, Nxt2, Oacyl, Oas1b, Oas1c, Oas1g, Oasl2, Oat, Oaz1, Oaz2, Ociad1,
Odf2, Odr4, Oga, Ogfod1, Ogfrl1, Ogg1, Ogt, Oip5, Oit3, Olfm2, Olfml3, Olr1, Opa3, Oplah, Or10aa1, Or13j1, Or51r1, Or5d16, Or5v1, Or5w12, Orai2, Orc1, Orc2, Orc4, Orc5,
Orc6, Orm1, Orm2, Ormdl2, Ormdl3, Os9, Osbpl3, Osbpl7, Osbpl9, Oser1, Osgepl1, Osgin1, Osmr, Otub1, Otud6b, Otulin, Oxa1l, Oxnad1, Oxr1, Oxsm, Oxsr1, P2rx6, P2ry10b, P2ry12, P2ry14,
P2ry2, P2ry6, P3h1, P4ha1, P4hb, Pabir1, Pabpc1, Pabpn1, Pacc1, Pacrg, Pacsin2, Pafah1b2, Pafah2, Paip2, Pak1ip1, Pak4, Pak6, Pakap, Palb2, Palld, Pam, Pan3, Pank1, Panx1, Panx3,
Paqr7, Pard3, Parl, Parp11, Parp16, Parp6, Parp8, Parvg, Pate2, Patj, Patl1, Pax6, Paxbp1, Paxip1, Paxx, Pbld1, Pbld2, Pbrm1, Pbx1, Pbxip1, Pcbp1, Pcca, Pcdh1, Pcdh7, Pcdhgb5,
Pcf11, Pcgf1, Pcid2, Pck2, Pcna, Pcnp, Pcnx3, Pcnx4, Pcx, Pdap1, Pdcd1, Pdcd10, Pdcd2, Pdcd6ip, Pdcd7, Pde12, Pde4b, Pde4d, Pde7a, Pde7b, Pdgfra, Pdgfrb, Pdhb, Pdk1, Pdk2,
Pdlim1, Pdlim2, Pdp1, Pdp2, Pdpk1, Pdss1, Pdxdc1, Pdzd7, Pdzd9, Pdzk1ip1, Pdzrn3, Pea15a, Pecam1, Peds1, Peli1, Peli2, Peli3, Per1, Per3, Pes1, Pex10, Pex11g, Pex12, Pex16, Pex3,
Pex5, Pex7, Pfas, Pfkfb2, Pfkfb4, Pfkm, Pfkp, Pfn1, Pfn2, Pgam1, Pgap2, Pgghg, Phb1, Phb2, Phc3, Pheta1, Pheta2, Phf11, Phf11b, Phf12, Phf14, Phf19, Phf20, Phf21a, Phf23,
Phf24, Phgr1, Phip, Phlpp1, Phospho2, Phpt1, Phyh, Phyhipl, Phykpl, Pi16, Pi4k2a, Pi4kb, Pias4, Picalm, Pid1, Piezo1, Pigb, Pigf, Pigk, Pigo, Pigp, Pigu, Pigv, Pigz, Pik3c2a,
Pik3ca, Pik3cd, Pik3cg, Pik3ip1, Pik3r2, Pik3r3, Pik3r5, Pik3r6, Pikfyve, Pilra, Pilrb1, Pilrb2, Pim3, Pin1rt1, Pip4p1, Pip4p2, Pip5k1a, Pip5k1c, Pipox, Pir, Pisd, Pitpna, Pitpnc1, Pitpnm1, Pitpnm2,
Pjvk, Pkd2, Pkd2l2, Pkdcc, Pkia, Pkib, Pkm, Pkn3, Pknox1, Pla1a, Pla2g15, Pla2g4b, Pla2g6, Plag1, Plaur, Plcxd2, Pld1, Pld4, Plec, Plek, Plekha1, Plekha2, Plekha4, Plekhb2, Plekhf2,
Plekhg2, Plekhh2, Plekhh3, Plekhj1, Plekhm1, Plekhm2, Plekhm3, Plekho2, Plg, Plin2, Plin3, Plk2, Plk3, Plpp1, Plpp3, Plpp6, Plppr2, Plscr3, Plxnc1, Pmaip1, Pmm2, Pmvk, Pnisr, Pnkd, Pnkp,
Pno1, Pnp, Pnp2, Pnpla2, Pnpla8, Pnrc1, Poglut2, Pogz, Pold1, Pold2, Pold4, Poldip3, Pole3, Polg, Polk, Poll, Poln, Polr1a, Polr1b, Polr1h, Polr1has, Polr2a, Polr2g, Polr2k, Polr2m,
Polr3b, Polr3d, Polr3e, Polr3h, Pomp, Pop4, Pop7, Popdc2, Por, Postn, Pot1a, Ppa1, Pparg, Ppargc1b, Ppef2, Ppfia3, Ppia, Ppil1, Ppil2, Ppil4, Ppip5k2, Ppm1b, Ppm1d, Ppm1f, Ppm1h,
Ppm1j, Ppm1m, Ppme1, Ppp1cb, Ppp1cc, Ppp1r11, Ppp1r15a, Ppp1r15b, Ppp1r35, Ppp1r3c, Ppp1r3e, Ppp2r1a, Ppp2r3d, Ppp2r5a, Ppp2r5b, Ppp3r1, Ppp5c, Ppp6r1, Ppp6r3, Pprc1, Ppt1, Praf2, Pram1, Pramel12, Prcp,
Prdm1, Prdm4, Prdx1, Prdx2, Prdx5, Prdx6, Preb, Prepl, Prex1, Prg4, Prickle1, Primpol, Prkaca, Prkag1, Prkag2, Prkar1b, Prkcb, Prkg2, Prkn, Prkra, Prkrip1, Prkx, Prl6a1, Prmt3, Prmt5,
Prmt7, Prn, Prnp, Proca1, Prorp, Pros1, Proser1, Prpf19, Prpf31, Prpf38a, Prpf38b, Prpf4, Prpf40a, Prpf4b, Prpf6, Prpsap1, Prr12, Prr13, Prr14, Prr14l, Prr3, Prrc1, Prrc2c, Prrg2, Prrx1,
Prss16, Prss46, Prune1, Prxl2a, Psap, Psen1, Psen2, Psma1, Psma3, Psma7, Psmb2, Psmb3, Psmb6, Psmc1, Psmc2, Psmc5, Psmc6, Psmd4, Psmd5, Psme1, Psme2, Psme3, Psmf1, Psmg1, Psmg3,
Pspc1, Psph, Pstpip1, Ptafr, Ptbp1, Ptbp3, Ptcd1, Ptcd3, Ptch1, Ptch2, Ptdss1, Ptger2, Ptges, Ptgfr, Ptgir, Ptgr2, Ptgs1, Ptgs2, Ptk2, Ptk2b, Ptk7, Ptma, Ptp4a1, Ptpa, Ptpn12,
Ptpn18, Ptpn2, Ptpn22, Ptpn23, Ptpn6, Ptpre, Ptprq, Ptrh2, Ptrhd1, Pts, Pttg1ip, Pum2, Pum3, Pus10, Pus3, Pvr, Pxn, Pxylp1, Pycard, Pycr1, Pym1, Pyroxd1, Qdpr, Qki, Qpctl,
Qsox1, Qtrt2, R3hcc1l, R3hdm1, R3hdm2, Rab11a, Rab11fip1, Rab13, Rab1a, Rab1b, Rab21, Rab23, Rab28, Rab29, Rab30, Rab34, Rab36, Rab3gap2, Rab40c, Rab43, Rab5a, Rab5b, Rab5if, Rab6a, Rab7,
Rab7b, Rab8a, Rab8b, Rabgap1l, Rabgef1, Rabggta, Rabggtb, Rabif, Rabl3, Rac1, Rac2, Rad21, Rad23a, Rad23b, Rad51ap2, Rad51b, Rad51c, Rad52, Rad54l2, Rad9a, Rad9b, Raet1e, Raf1, Ralb, Ralgapa1,
Ralgapb, Ralgds, Raly, Ramp2, Ran, Ranbp1, Ranbp10, Ranbp2, Rangap1, Rap2a, Rapgef2, Rapgef3, Rapgef6, Rara, Rarb, Rarg, Rasa1, Rasa4, Rasal2, Rasgrp2, Rasl2-9, Rassf1, Rassf2, Rassf3, Raver1,
Rbak, Rbbp6, Rbck1, Rbfox2, Rbks, Rbm26, Rbm28, Rbm33, Rbm39, Rbm4, Rbm43, Rbm5, Rbm6, Rbm8a, Rbms2, Rbmx, Rbpms, Rbpms2, Rbx1, Rc3h1, Rc3h2, Rcan1, Rcbtb1, Rcbtb2, Rcc1,
Rcc2, Rce1, Rcl1, Rdh12, Recql, Recql4, Rela, Relch, Rere, Rest, Retn, Retreg1, Retreg2, Retreg3, Retsat, Rev3l, Rexo1, Rexo2, Rfc4, Rfwd3, Rfx2, Rfx3, Rfxank, Rgs1, Rgs18,
Rgs19, Rgs3, Rgs7bp, Rgs9, Rgsl1, Rheb, Rhebl1, Rhoa, Rhob, Rhobtb1, Rhog, Rhoh, Rhoj, Rhoq, Ric1, Ric8a, Rida, Rigi, Rilpl2, Rin2, Rin3, Riok1, Riok2, Riox1, Ripk2,
Ripor2, Rmc1, Rmdn2, Rmnd1, Rmp64, Rnase2a, Rnase4, Rnaseh2a, Rnaseh2b, Rnasel, Rnd3, Rnf103, Rnf11, Rnf113a2, Rnf121, Rnf13, Rnf144b, Rnf145, Rnf149, Rnf167, Rnf19b, Rnf20, Rnf213, Rnf31, Rnf34,
Rnf38, Rnf40, Rnh1, Rnls, Rnpep, Robo3, Rock2, Rogdi, Rom1, Rpap1, Rpe, Rpf1, Rpgrip1, Rpgrip1l, Rpia, Rpl10, Rpl10a, Rpl11, Rpl12, Rpl13a, Rpl18, Rpl19, Rpl22l1, Rpl23, Rpl23a,
Rpl27, Rpl3, Rpl30, Rpl31, Rpl37, Rpl37a, Rpl39, Rpl41, Rpl7l1, Rpl9, Rplp0, Rplp2, Rpp14, Rprd1a, Rprd1b, Rprd2, Rps10, Rps11, Rps12, Rps15a, Rps19, Rps19bp1, Rps2, Rps20, Rps21,
Rps23, Rps24, Rps25, Rps26, Rps27, Rps27a, Rps27l, Rps29, Rps3a1, Rps4x, Rps6, Rps6ka1, Rps6ka3, Rps6ka4, Rps6kb2, Rps7, Rps8, Rps9, Rpsa, Rptor, Rraga, Rragc, Rras, Rrbp1, Rrm1,
Rrp15, Rrp7a, Rrp8, Rsad1, Rsad2, Rsbn1, Rsbn1l, Rsrc2, Rsrp1, Rtf2, Rtkn, Rtl9, Rtn3, Rtn4, Rtp4, Rufy1, Runx2, Rusc2, Ruvbl1, Ruvbl2, Rwdd1, S100a1, S100a13, S100a4, S100a6,
S100a8, S100g, S100pbp, Saa3, Sac3d1, Sacm1l, Safb, Safb2, Samd12, Samd8, Samhd1, Samsn1, Sap30, Sarnp, Sash1, Sash3, Sat1, Sbf2, Sbno1, Scaf1, Scaf8, Scamp1, Scara5, Sccpdh, Scfd1,
Scgb1a1, Scimp, Scml4, Scn1a, Scn3a, Scnm1, Sco1, Scp2, Scpep1, Scrib, Scrt2, Scyl2, Sdad1, Sdc4, Sde2, Sdhaf3, Sdhd, Sdk1, Sec13, Sec16a, Sec16b, Sec22b, Sec23ip, Sec24c, Sec61g,
Sec62, Sectm1b, Selenbp1, Selenop, Sell, Selp, Sema3d, Sema4a, Sema4d, Sema6b, Senp7, Senp8, Sephs2, Septin2, Septin8, Septin9, Serbp1, Serf2, Sergef, Serinc1, Serp1, Serpina3f, Serpinb12, Serpinb2, Serpinb6b,
Serpinb9g, Serpine1, Serpine2, Serpinf1, Serpini1, Sertad1, Sertad2, Sesn2, Sestd1, Set, Setd1b, Setd5, Setd6, Sf1, Sf3a2, Sf3a3, Sf3b1, Sf3b2, Sf3b3, Sfpq, Sfr1, Sfrp4, Sft2d1, Sft2d2, Sfxn3,
Sfxn5, Sgk1, Sgms1, Sgo1, Sgtb, Sh2b2, Sh2b3, Sh2d6, Sh3bgrl, Sh3bgrl2, Sh3bp2, Sh3bp4, Sh3bp5l, Sh3d19, Sh3gl1, Sh3glb1, Sh3kbp1, Sh3tc1, Shb, Shbg, Shc1, Shcbp1, Shisa5, Shkbp1, Shld1,
Shmt1, Shoc2, Shprh, Shq1, Shroom3, Siae, Siglec1, Siglece, Sil1, Sin3a, Sin3b, Sipa1l2, Sir2l1, Siral2, Sirpa, Sirpb1a, Sirpb1b, Sirpb1c, Sirpd, Sirt2, Sirt6, Six5, Ska1, Skic8, Skil,
Skor1, Sla, Slain2, Slamf6, Slamf7, Slamf8, Slamf9, Slbp, Slc10a3, Slc10a6, Slc10a7, Slc11a1, Slc11a2, Slc12a6, Slc13a3, Slc15a3, Slc15a4, Slc15a5, Slc16a1, Slc16a13, Slc16a14, Slc16a3, Slc16a6, Slc17a9, Slc19a2,
Slc1a2, Slc1a4, Slc1a5, Slc20a1, Slc22a4, Slc23a2, Slc25a1, Slc25a11, Slc25a12, Slc25a15, Slc25a17, Slc25a18, Slc25a23, Slc25a24, Slc25a25, Slc25a27, Slc25a29, Slc25a30, Slc25a35, Slc25a39, Slc25a4, Slc25a42, Slc25a45, Slc26a11, Slc26a4,
Slc26a6, Slc26a9, Slc27a2, Slc28a2, Slc29a1, Slc29a2, Slc2a1, Slc2a6, Slc2a9, Slc30a3, Slc30a6, Slc30a7, Slc31a1, Slc31a2, Slc33a1, Slc33a2, Slc35a1, Slc35a2, Slc35a4, Slc35a5, Slc35b2, Slc35b4, Slc35c1, Slc35d1, Slc35e1,
Slc35e2, Slc35e3, Slc35f5, Slc35f6, Slc36a2, Slc36a4, Slc37a2, Slc37a3, Slc38a10, Slc38a12, Slc38a2, Slc38a6, Slc39a10, Slc39a13, Slc39a14, Slc39a6, Slc39a8, Slc3a2, Slc41a2, Slc41a3, Slc43a2, Slc45a4, Slc49a3, Slc4a1ap, Slc4a7,
Slc5a3, Slc60a1, Slc68a1, Slc6a12, Slc6a19, Slc6a6, Slc72a1, Slc75a1, Slc7a11, Slc7a2, Slc7a5, Slc7a7, Slc8a2, Slc8b1, Slc9a4, Slc9a8, Slc9a9, Slco2b1, Slf2, Slfn1, Slfn2, Slfn3, Slfn4, Slfn5, Slfn8,
Slit2, Slk, Slpi, Slu7, Slx1b, Smad2, Smad3, Smad4, Smad6, Smad7, Smarca5, Smarcad1, Smarcal1, Smarcb1, Smarcc1, Smarcc2, Smarcd2, Smc4, Smdt1, Smg7, Smg8, Smg9, Smim10l1, Smim11, Smim12,
Smim13, Smim14, Smim3, Smim30, Smim35, Smim8, Smndc1, Smpd2, Smpd3, Smpdl3b, Smurf1, Smurf2, Smyd5, Snai1, Snai3, Snapc2, Snd1, Sned1, Snf8, Snhg11, Snip1, Snrnp200, Snrnp27, Snrpa, Snrpb,
Snrpd2, Snrpg, Snx1, Snx10, Snx11, Snx12, Snx14, Snx15, Snx17, Snx20, Snx27, Snx29, Snx32, Snx33, Snx5, Soat2, Socs1, Socs2, Socs3, Socs4, Sod2, Sos2, Sowahd, Sox4, Sox9,
Sp100, Sp110, Sp2, Sp3, Sp4, Spa17, Spaca6, Spag9, Spata1, Spata13, Spata6l, Spata7, Spcs2, Spdye4b, Specc1, Spef2, Sphk1, Sphk2, Spi1, Spib, Spidr, Spint1, Spns1, Spns3, Spon2,
Spop, Spp1, Sppl2a, Spred1, Spred2, Spry4, Spsb1, Spsb3, Sptan1, Sptlc1, Spty2d1, Sqor, Sra1, Srd5a1, Srd5a3, Srebf1, Srek1ip1, Srf, Srfbp1, Srgap2, Srgn, Srl, Srp14, Srpk1, Srpk2,
Srpra, Srrd, Srrm1, Srrm2, Srsf11, Srsf2, Srsf5, Srsf7, Ss18l2, Ssb, Ssbp1, Ssbp2, Ssbp3, Ssc4d, Ssc5d, Ssmem1, Ssna1, Ssu72, St3gal2, St3gal3, St3gal4, St3gal5, St3gal6, St6gal1, St6galnac6,
St7, Stab1, Stab2, Stag2, Stam, Stap1, Stard3, Stard5, Stard9, Stat3, Stat5b, Stau1, Steap4, Stip1, Stk10, Stk11ip, Stk17b, Stk25, Stk33, Stk38, Stk40, Stmn1, Stn1, Ston1, Ston2,
Stra6l, Strada, Strip1, Strn3, Stt3b, Stx11, Stx12, Stx16, Stx18, Stx4a, Stx6, Stxbp3, Styk1, Styxl1, Sucla2, Suclg1, Sufu, Sugct, Sugt1, Sult2b1, Sult6b2, Sumo1, Sumo2, Sun1, Suox,
Supt5, Supt7l, Surf1, Surf2, Susd1, Susd3, Susd6, Suv39h1, Swap70, Swi5, Swsap1, Syk, Syncrip, Syne2, Syne3, Syngr4, Synj1, Synpo, Sypl1, Sys1, Syt1, Szt2, Tab1, Tab2, Tacc2,
Taco1, Tada1, Tada3, Taf10, Taf11, Taf13, Taf15, Taf1b, Taf3, Taf4, Taf5, Taf6, Taf6l, Taf8, Tagap, Tagln2, Tal1, Taldo1, Tamalin, Tanc1, Tanc2, Tank, Taok1, Tapbp, Tapbpl,
Tarm1, Tars1, Tars3, Tasl2, Tatdn2, Tax1bp3, Tbc1d1, Tbc1d10b, Tbc1d13, Tbc1d14, Tbc1d17, Tbc1d19, Tbc1d22a, Tbc1d22b, Tbc1d23, Tbc1d4, Tbc1d7, Tbc1d8, Tbc1d9, Tbcc, Tbcd, Tbce, Tbk1, Tbkbp1, Tbl1xr1,
Tbl2, Tbp, Tbrg1, Tbrg4, Tbxas1, Tcea1, Tcerg1, Tcf12, Tcf19, Tcf25, Tcf3, Tcf4, Tcf7l2, Tcim, Tcirg1, Tcn2, Tcp1, Tcp11, Tcp11l1, Tcta, Tcte2, Tctn1, Tdg, Tdrd3, Tec,
Tecpr1, Tecpr2, Tecr, Tedc1, Tedc2, Tefm, Tenm4, Tent2, Tent5b, Tep1, Tesk2, Tet2, Tex10, Tex14, Tex2, Tex261, Tfam, Tfap4, Tfb1m, Tfb2m, Tfdp1, Tfe3, Tfeb, Tfec, Tfg,
Tfpt, Tg, Tgfb1, Tgfb1i1, Tgfbr2, Tgfbrap1, Tgif1, Tgif2, Tgm1, Tgm2, Tgs1, Tha1, Thap2, Thbs1, Thbs4, Them4, Thnsl1, Thoc6, Thrap3, Thtpa, Thumpd1, Thumpd3, Thyn1, Tia1, Tiam1,
Ticam1, Ticam2, Ticrr, Tifa, Tifab, Timcc, Timeless, Timm10, Timm10b, Timm13, Timm17a, Timm44, Timm8a1, Timm8b, Timm9, Timmdc1, Tiparp, Tjp1, Tjp3, Tk2, Tlcd3b, Tle1, Tle3, Tlk2, Tln1,
Tlnrd1, Tlr1, Tlr13, Tlr2, Tlr3, Tlr4, Tlr5, Tlr7, Tlr8, Tm6sf1, Tm9sf4, Tma16, Tma7, Tmbim1, Tmbim4, Tmbim6, Tmc3, Tmc6, Tmcc1, Tmcc3, Tmco1, Tmco4, Tmco6, Tmed10, Tmed4,
Tmem101, Tmem109, Tmem11, Tmem116, Tmem120b, Tmem127, Tmem135, Tmem143, Tmem144, Tmem154, Tmem156, Tmem167b, Tmem179, Tmem179b, Tmem18, Tmem186, Tmem192, Tmem200b, Tmem208, Tmem216, Tmem220, Tmem222, Tmem223, Tmem229b, Tmem240,
Tmem245, Tmem25, Tmem253, Tmem255a, Tmem256, Tmem268, Tmem273, Tmem33, Tmem35b, Tmem39a, Tmem40, Tmem41b, Tmem50b, Tmem60, Tmem63a, Tmem67, Tmem68, Tmem69, Tmem87b, Tmem9, Tmigd1, Tmigd3, Tmsb10, Tmsb4x, Tmt1a,
Tmt1b, Tmtc2, Tmub2, Tmx1, Tmx3, Tmx4, Tnc, Tnf, Tnfaip1, Tnfaip2, Tnfaip3, Tnfaip6, Tnfrsf14, Tnfrsf1a, Tnfrsf23, Tnfrsf26, Tnfsf12, Tnfsf13, Tnfsf13b, Tnfsf14, Tnfsf4, Tnfsf9, Tnfsfm13, Tnip1, Tnip2,
Tnip3, Tnks2, Tnn, Tnni2, Tnpo1, Tnpo2, Tnpo3, Tnrc18, Tnrc6a, Tns1, Tns3, Tob1, Tob2, Togaram2, Tollip, Tomm34, Tomm40, Tomm6, Top1, Top3b, Topbp1, Tor1aip1, Tor3a, Tp63, Tpbg,
Tpcn1, Tpcn2, Tpd52, Tpd52l2, Tpi1, Tpk1, Tpm3, Tpmt, Tppp3, Tpr, Tpra1, Tprn, Tpst2, Tra2a, Tra2b, Trabd, Traf1, Traf3ip2, Traf4, Traf6, Traf7, Trafd1, Traj56, Traj57, Tram1,
Trappc1, Trappc14, Trappc4, Trappc9, Trbv12-1, Trem1, Trem2, Trem3, Treml4, Treml6, Trf, Triap1, Trib1, Trib3, Trim13, Trim21, Trim24, Trim25, Trim30b, Trim30c, Trim30d, Trim32, Trim35, Trim37, Trim39,
Trim46, Trim47, Trim56, Triobp, Trip12, Trip4, Trmt10a, Trmt112, Trmt2a, Trmt44, Trmu, Trp53rka, Trp53rkb, Trpm2, Trpm4, Trpm8, Trrap, Trub2, Tsc2, Tsc22d1, Tsc22d3, Tsen34, Tshz1, Tsnax, Tsnaxip1,
Tspan33, Tspan8, Tspan9, Tspo, Tspoap1, Tspyl2, Tssk6, Tstd2, Tstd3, Ttc17, Ttc21b, Ttc3, Ttc33, Ttc39a, Ttc39d, Ttc41, Ttc9c, Ttf1, Tti1, Tti2, Ttll1, Ttll13, Ttll4, Ttll9, Ttn,
Tuba1a, Tuba1b, Tuba1c, Tuba8, Tubb4b, Tube1, Tubg1, Tubgcp2, Tubgcp4, Tulp4, Tut1, Twf1, Twnk, Txlnb, Txndc11, Txndc12, Txndc16, Txndc5, Txndc9, Txnip, Txnl4b, Tyrobp, Tysnd1, Tyw3, Tyw5,
Tzmp1, Uap1, Uap1l1, Uba2, Uba3, Uba5, Uba52, Uba7, Ubac2, Ubald1, Ubald2, Ubap1, Ubap2l, Ubash3b, Ubb, Ubc, Ube2b, Ube2c, Ube2d2a, Ube2d3, Ube2e2, Ube2f, Ube2j2, Ube2l6, Ube2m,
Ube2q1, Ube2r2, Ube2s, Ube3a, Ube3c, Ube4a, Ube4b, Ubfd1, Ubl3, Ubl4a, Ublcp1, Ubp1, Ubqln1, Ubqln2, Ubqln4, Ubr1, Ubr4, Ubr5, Ubtd1, Ubxn1, Ubxn7, Ucp2, Uevld, Ufsp2, Ugdh,
Uggt2, Ugp2, Ugt1a6a, Ugt1a6b, Ugt1a8, Ulk2, Unc13d, Unk, Upf2, Upp1, Uqcc1, Uqcr10, Uqcr11, Uqcrfs1, Uqcrq, Urb1, Ushbp1, Usp1, Usp14, Usp16, Usp19, Usp2, Usp21, Usp22, Usp27x,
Usp28, Usp32, Usp36, Usp37, Usp39, Usp44, Usp45, Usp48, Usp5, Usp54, Usp6nl, Usp8, Usp9x, Uspl1, Ust, Utp18, Utp23, Utp3, Uvrag, Uvssa, Vamp1, Vamp4, Vamp8, Vapa, Vars1,
Vasn, Vasp, Vav1, Vav2, Vav3, Vcam1, Vcan, Vcl, Vdac1, Vegfa, Vgll4, Vim, Vipr1, Virma, Vkorc1, Vkorc1l1, Vmn1r4, Vmp1, Vnn3, Vps13b, Vps13d, Vps26a, Vps26b, Vps26c, Vps29,
Vps33a, Vps35, Vps36, Vps37c, Vps4b, Vps51, Vps53, Vrk3, Vsir, Vta1, Vti1a, Vti1b, Vwa3b, Vwa5a, Vwa8, Wars1, Was, Wasf1, Wasf2, Washc3, Wbp2, Wdfy1, Wdfy2, Wdfy3, Wdfy4,
Wdpcp, Wdr11, Wdr12, Wdr19, Wdr25, Wdr3, Wdr36, Wdr37, Wdr41, Wdr44, Wdr5, Wdr55, Wdr59, Wdr6, Wdr7, Wdr70, Wdr74, Wdr76, Wdr82, Wdr83, Wdr83os, Wdr89, Wdr90, Wdsub1, Wdtc1,
Wfdc17, Whamm, Wipi1, Wiz, Wls, Wnt1, Wnt5b, Wrap73, Wrnip1, Wsb1, Wsb2, Xbp1, Xdh, Xndc1, Xntrpc, Xpo1, Xpr1, Xrcc5, Xrcc6, Xrn1, Xrn2, Xrra1, Xtbd1, Xylt1, Yae1d1,
Yaf2, Yars1, Yars2, Yeats2, Yif1b, Yipf2, Yipf5, Yju2, Yju2b, Ypel3, Ypel4, Ypel5, Ywhae, Ywhag, Ywhah, Ywhaz, Yy2, Zbed6, Zbp1, Zbtb10, Zbtb12, Zbtb20, Zbtb22, Zbtb3, Zbtb35,
Zbtb37, Zbtb43, Zbtb44, Zbtb48, Zbtb7a, Zbtb7b, Zbtb9, Zc2hc1a, Zc3h11a, Zc3h12a, Zc3h12b, Zc3h14, Zc3h15, Zc3h7a, Zc3hc1, Zc4h2, Zcchc2, Zcchc4, Zcchc8, Zdhhc12, Zdhhc13, Zdhhc18, Zdhhc21, Zdhhc24, Zdhhc4,
Zdhhc5, Zdhhc6, Zdhhc7, Zdhhc9, Zeb1, Zeb2, Zer1, Zfand2b, Zfand4, Zfand5, Zfas1, Zfat, Zfc3h1, Zfp1, Zfp1006, Zfp101, Zfp106, Zfp11, Zfp120, Zfp128, Zfp141, Zfp142, Zfp207, Zfp212, Zfp217,
Zfp26, Zfp260, Zfp263, Zfp266, Zfp273, Zfp287, Zfp316, Zfp318, Zfp324, Zfp326, Zfp341, Zfp35, Zfp36, Zfp365, Zfp36l1, Zfp36l2, Zfp384, Zfp385b, Zfp386, Zfp41, Zfp414, Zfp420, Zfp426, Zfp438, Zfp473,
Zfp493, Zfp511, Zfp512, Zfp512b, Zfp513, Zfp541, Zfp553, Zfp558, Zfp563, Zfp566, Zfp568, Zfp58, Zfp597, Zfp60, Zfp609, Zfp61, Zfp617, Zfp62, Zfp623, Zfp64, Zfp652, Zfp653, Zfp655, Zfp672, Zfp68,
Zfp688, Zfp696, Zfp7, Zfp706, Zfp708, Zfp712, Zfp715, Zfp719, Zfp740, Zfp748, Zfp768, Zfp770, Zfp784, Zfp800, Zfp809, Zfp821, Zfp830, Zfp84, Zfp846, Zfp874a, Zfp874b, Zfp91, Zfp933, Zfp954, Zfp974,
Zfp984, Zfp994, Zfp995, Zfyve26, Zgrf1, Zhx1, Zhx2, Zkscan17, Zkscan3, Zkscan6, Zkscan8, Zmat1, Zmat5, Zmpste24, Zmym1, Zmym6, Zmynd8, Znfx1, Zng1, Znhit6, Znrf1, Znrf3, Zranb3, Zrsr2-ps1, Zscan21,
Zscan26, Zscan29, Zswim3, Zswim4, Zswim6, Zswim9, Zup1, Zwint, Zyx, Zzef1
